# protein unfolding

Organism: Rattus norvegicus
Source: Gene Ontology annotations
Aspect: biological process
Evidence codes: IBA biological aspect of ancestor; IEA electronic annotation; ISO sequence orthology; ISS sequence or structural similarity

The process of assisting in the disassembly of non-covalent linkages in a protein or protein aggregate, often where the proteins are in a non-functional or denatured state.

Genes annotated directly (3):
- Pex1 (peroxisomal biogenesis factor 1): involved in, IBA; IEA; ISO
- Pex6 (peroxisomal biogenesis factor 6): involved in, ISS; IBA; IEA; ISO
- Myod1 (myogenic differentiation 1): involved in, ISO

Genes annotated directly: involved in, IEA; ISO (4):
Ubxn2b, Vcp, Angptl4, Ubxn6

Identifier: GO:0043335
Parent terms: is a cellular process
